Organism: Bos taurus
Source: Gene Ontology annotations
Aspect: biological process
Evidence codes: IEA electronic annotation

Genes annotated directly (1):
- ANKRD27 (ankyrin repeat domain 27): involved in, IEA

GO term: negative regulation of SNARE complex assembly
Any process that decreases the frequency, rate or extent of assembly of the SNARE complex. The SNARE complex is a protein complex involved in membrane fusion; a stable ternary complex consisting of a four-helix bundle, usually formed from one R-SNARE and three Q-SNAREs with an ionic layer sandwiched between hydrophobic layers.
Identifier: GO:0035544
Parent terms: is a negative regulation of protein-containing complex assembly; is a negative regulation of vesicle fusion; is a regulation of SNARE complex assembly
Regulates: negatively regulates SNARE complex assembly
